# abnormal dosage compensation, by inactivation of X chromosome

Organism: Mus musculus
Source: Mouse Genome Informatics, Mammalian Phenotype annotations of single-gene genotypes

anomaly in the process of compensating for the two-fold variation in X-chromosome:autosome ratios between sexes by a global inactivation of all, or most of, the genes on one of the X-chromosomes in the XX sex

Genes whose perturbation gives this phenotype (7):
- Rlim (ring finger protein, LIM domain interacting): Rlim<tm1.1Inba>/Rlim<tm1.2Inba> PMID:20962847
- Tsix (X (inactive)-specific transcript, opposite strand): Tsix<tm2Jtl>/Y PMID:10520993; Tsix<tm2Jtl>/Tsix<+> PMID:10520993
- Xist (inactive X specific transcripts): Xist<tm3Nbd>/Xist<+> PMID:12952890; Xist<tm2.1Nbd>/Xist<+> PMID:12952890; Xist<tm2Nbd>/Xist<+> PMID:12952890; 3 more
- Mecp2 (methyl CpG binding protein 2): Mecp2<tm1.1Bird>/Mecp2<+> PMID:16549272
- Cul4b (cullin 4B): Cul4b<tm1.1Yxg>/Cul4b<+> PMID:22606329
- Zfp36l3 (zinc finger protein 36, C3H type-like 3): Zfp36l3<tm1Pjb>/Zfp36l3<+> PMID:26952984
- Ftx (Ftx transcript, Xist regulator, non-protein coding): Ftx<tm1.1Oka>/Ftx<tm1.1Oka> PMID:30237402

Identifier: MP:0010382
Synonyms: abnormal Barr body formation; abnormal X chromosome inactivation
Parent terms: is a abnormal dosage compensation
